Compound: PROCAINE HYDROCHLORIDE
Species: Homo sapiens
Database: DGIdb

Targets (10):
- SCN10A (sodium voltage-gated channel alpha subunit 10): blocker; ChEMBL
- SCN11A (sodium voltage-gated channel alpha subunit 11): blocker; ChEMBL
- SCN1A (sodium voltage-gated channel alpha subunit 1): blocker; ChEMBL
- SCN2A (sodium voltage-gated channel alpha subunit 2): blocker; ChEMBL
- SCN3A (sodium voltage-gated channel alpha subunit 3): blocker; ChEMBL
- SCN4A (sodium voltage-gated channel alpha subunit 4): blocker; ChEMBL
- SCN5A (sodium voltage-gated channel alpha subunit 5): blocker; ChEMBL
- SCN7A (sodium voltage-gated channel alpha subunit 7): blocker; ChEMBL
- SCN8A (sodium voltage-gated channel alpha subunit 8): blocker; ChEMBL
- SCN9A (sodium voltage-gated channel alpha subunit 9): blocker; ChEMBL
